TG(20:1(11Z)/18:1(11Z)/o-18:0)
Homo sapiens, Harmonizome dataset HMDB Metabolites of Enzymes

Link: http://www.hmdb.ca/metabolites/HMDB50489
Set type: metabolite
Association: protein-metabolite associations by manual literature curation
Measurement: association by literature curation

Genes (34):
APOA1 APOA4 APOA5 APOB APOC3 APOE CD36 CEL CES1 CETP CPT1A CPT1B CPT2 DGAT1 DGAT2 LIPA LIPC LIPE LIPF LIPG LPL MGLL MOGAT1 MOGAT2 MOGAT3
MTTP P4HB PLB1 PNLIP PNLIPRP1 PNLIPRP2 PNPLA3 PNPLA4 SLC27A1
